# adaptive immune memory response involving T cells and B cells

Organism: Homo sapiens
Source: Gene Ontology annotations
Aspect: biological process
Evidence codes: IBA biological aspect of ancestor; IMP mutant phenotype

An immune response mediated by reactivated memory T cells and B cells and directed against a previously encountered antigen, being quicker and quantitatively better compared with the primary response.

Genes annotated directly (2):
- CD27 (CD27 molecule): involved in, IMP PMID:28011863
- CD70 (CD70 molecule): involved in, IMP PMID:28011863; IBA

Identifier: GO:0090717
Parent terms: is a adaptive immune response based on somatic recombination of immune receptors built from immunoglobulin superfamily domains; is a adaptive immune memory response
